Phenotype: chemical compound accumulation: decreased (acetyl-CoA)
Species: Saccharomyces cerevisiae S288C
Database: Saccharomyces Genome Database phenotype annotations
Parent terms: is a chemical compound accumulation: decreased

Genes whose perturbation gives this phenotype (3):
- CDC48 (AAA family ATPase CDC48): conditional, classical genetics, 0.6-fold decrease in acetyl-CoA relative to wt PMID:36761826
- CRD1 (cardiolipin synthase): null, classical genetics, nonfermentable carbon source | elevated temperature (35°C), acetyl-CoA decrease observed in mutants grown at elevated temperature (35°C); worsens with higher te PMID:27941023
- HMX1 (Hmx1p): null, classical genetics, levulinic acid (100mM), 1.02-fold decrease in the content of acetyl-CoA in the null mutant treated with levulinic acid PMID:38989024
